# unmethylated CpG binding (GO:0045322)

Organism: Mus musculus
Source: miEAA, GO Annotations indirect mature

microRNAs (29):
mmu-miR-106a-5p, mmu-miR-106b-5p, mmu-miR-130a-3p, mmu-miR-130b-3p, mmu-miR-132-3p, mmu-miR-136-5p, mmu-miR-149-5p, mmu-miR-15a-5p, mmu-miR-17-5p, mmu-miR-181a-5p, mmu-miR-19a-3p, mmu-miR-19b-3p, mmu-miR-20a-5p, mmu-miR-20b-5p, mmu-miR-22-3p, mmu-miR-223-3p, mmu-miR-291b-3p, mmu-miR-301a-3p, mmu-miR-301b-3p, mmu-miR-3065-5p, mmu-miR-30e-5p, mmu-miR-324-3p, mmu-miR-362-5p, mmu-miR-425-5p, mmu-miR-669f-3p,
mmu-miR-721, mmu-miR-7b-5p, mmu-miR-9-5p, mmu-miR-93-5p
